# diastolic heart failure

Organism: Homo sapiens
Source: Rat Genome Database disease ontology annotations
Evidence codes: EXP inferred from experiment; IAGP association of genotype and phenotype; ISO sequence orthology

Heart failure caused by abnormal myocardial relaxation during DIASTOLE leading to defective cardiac filling.

Genes annotated directly (36):
- MS4A6A (membrane spanning 4-domains A6A): EXP from CTD PMID:29556499
- ACE (angiotensin I converting enzyme): severity, IAGP PMID:19752885 | susceptibility, IAGP PMID:19021695 | treatment, ISO PMID:14757777
- ALOX15 (arachidonate 15-lipoxygenase): EXP from CTD PMID:29556499
- COL8A1 (collagen type VIII alpha 1 chain): EXP from CTD PMID:29556499
- CYRIB (CYFIP related Rac1 interactor B): EXP from CTD PMID:29556499
- ZNF532 (zinc finger protein 532): ISO from CTD PMID:29556499
- CREG1 (cellular repressor of E1A stimulated genes 1): EXP from CTD PMID:29556499
- CXCL3 (C-X-C motif chemokine ligand 3): EXP from CTD PMID:29556499
- EPN3 (epsin 3): EXP from CTD PMID:29556499
- FHL1 (four and a half LIM domains 1): EXP from CTD PMID:29556499
- ANKRD23 (ankyrin repeat domain 23): EXP from CTD PMID:29556499
- FIBIN (fin bud initiation factor homolog): EXP from CTD PMID:29556499
- CDC25B (cell division cycle 25B): EXP from CTD PMID:29556499
- WDR45 (WD repeat domain 45): EXP from CTD PMID:29556499
- HAMP (hepcidin antimicrobial peptide): EXP from CTD PMID:29556499
- PLXND1 (plexin D1): EXP from CTD PMID:29556499
- KANK2 (KN motif and ankyrin repeat domains 2): EXP from CTD PMID:29556499
- MYH7 (myosin heavy chain 7): EXP from CTD PMID:29556499
- NUPR1 (nuclear protein 1, transcriptional regulator): EXP from CTD PMID:29556499
- AKIP1 (A-kinase interacting protein 1): EXP from CTD PMID:29556499
- PTPN3 (protein tyrosine phosphatase non-receptor type 3): EXP from CTD PMID:29556499
- PTP4A2 (protein tyrosine phosphatase 4A2): EXP from CTD PMID:29556499
- NPPA (natriuretic peptide A): EXP from CTD PMID:29556499
- COL4A1 (collagen type IV alpha 1 chain): EXP from CTD PMID:29556499
- MYH6 (myosin heavy chain 6): EXP from CTD PMID:29556499
- ELK3 (ETS transcription factor ELK3): EXP from CTD PMID:29556499
- LEPR (leptin receptor): treatment, ISO PMID:33568522
- ADRA1D (adrenoceptor alpha 1D): EXP from CTD PMID:29556499
- TRDN (triadin): EXP from CTD PMID:29556499
- COL6A1 (collagen type VI alpha 1 chain): EXP from CTD PMID:29556499
- APLN (apelin): EXP from CTD PMID:29556499
- PIK3IP1 (phosphoinositide-3-kinase interacting protein 1): EXP from CTD PMID:29556499
- SIPA1L1 (signal induced proliferation associated 1 like 1): EXP from CTD PMID:29556499
- KLF9 (KLF transcription factor 9): EXP from CTD PMID:29556499
- SFRP1 (secreted frizzled related protein 1): EXP from CTD PMID:29556499
- FXYD3 (FXYD domain containing ion transport regulator 3): EXP from CTD PMID:29556499

Identifier: DOID:9775
Synonyms: Diastolic Heart Failures
Parent terms: is a congestive heart failure
